Organism: Rattus norvegicus
Source: Rat Genome Database disease ontology annotations
Evidence codes: ISO sequence orthology

Genes annotated directly (1):
- Bud13 (BUD13 spliceosome associated protein): ISO from OMIM; ISO from ClinVar PMID:25741868

Disease: Achalasia-Progeroid Syndrome
An autosomal recessive disorder characterized by onset of lipodystrophy in childhood resulting in a progeroid appearance, associated with corneal clouding, cataracts, hearing loss, and achalasia. Caused by homozygous mutation in the BUD13 gene on chromosome 11q23.
Identifier: DOID:9009317
Synonyms: ACHPS
Parent terms: is a progeroid syndrome; is a achalasia
